positive regulation of adaptive immune response based on somatic recombination of immune receptors built from immunoglobulin superfamily domains
Rattus norvegicus, Gene Ontology annotations

Any process that activates or increases the frequency, rate, or extent of an adaptive immune response based on somatic recombination of immune receptors built from immunoglobulin superfamily domains. An example of this process is found in the Gnathostomata.

Identifier: GO:0002824
Parent terms: is a positive regulation of adaptive immune response; is a regulation of adaptive immune response based on somatic recombination of immune receptors built from immunoglobulin superfamily domains
Regulates: positively regulates adaptive immune response based on somatic recombination of immune receptors built from immunoglobulin superfamily domains
Child terms with annotated genes: positive regulation of germinal center formation (5); positive regulation of tolerance induction dependent upon immune response (2); positive regulation of T cell mediated immunity (72); positive regulation of B cell mediated immunity (52); positive regulation of T-helper 1 type immune response (18); helper T cell enhancement of adaptive immune response (1); positive regulation of T-helper 17 type immune response (18)
Aspect: biological process
Evidence codes: IEA electronic annotation

Genes annotated directly (1):
- Malt1 (MALT1 paracaspase): involved in, IEA

Further genes annotated to more specific terms (141):
- Ada (adenosine deaminase)
- Arid5a (AT-rich interaction domain 5A)
- Atad5 (ATPase family, AAA domain containing 5)
- Azgp1 (alpha-2-glycoprotein 1, zinc-binding)
- B2m (beta-2 microglobulin)
- Brd2 (bromodomain containing 2)
- Brd4 (bromodomain containing 4)
- Btk (Bruton tyrosine kinase)
- C10h17orf99 (similar to human chromosome 17 open reading frame 99)
- C3 (complement C3)
- Card9 (caspase recruitment domain family, member 9)
- Ccr2 (C-C motif chemokine receptor 2)
- Cd1d1 (CD1d1 molecule)
- Cd226 (CD226 molecule)
- Cd24 (CD24 molecule)
- Cd28 (Cd28 molecule)
- Cd4 (Cd4 molecule)
- Cd40 (CD40 molecule)
- Cd55 (CD55 molecule (Cromer blood group))
- Cd7 (Cd7 molecule)
- Cd81 (Cd81 molecule)
- Clcf1 (cardiotrophin-like cytokine factor 1)
- Clec4a (C-type lectin domain family 4, member A)
- Clec7a (C-type lectin domain containing 7A)
- Cyrib (CYFIP related Rac1 interactor B)
- Dennd1b (DENN domain containing 1B)
- Ep300 (EP300 lysine acetyltransferase)
- Exosc3 (exosome component 3)
- Exosc6 (exosome component 6)
- Fadd (Fas associated via death domain)
- Fbxo38 (F-box protein 38)
- Fcer1a (Fc epsilon receptor Ia)
- Fcer1g (Fc epsilon receptor Ig)
- Fcer2 (Fc epsilon receptor II)
- Fcgr1a (Fc gamma receptor 1A)
- Fcgr2a (Fc gamma receptor 2A)
- Foxp3 (forkhead box P3)
- Fzd5 (frizzled class receptor 5)
- Gata3 (GATA binding protein 3)
- Gimap5 (GTPase, IMAP family member 5)
- H2-m10.6l (histocompatibility 2, M region locus 10.6 like)
- H60al (histocompatibility 60a like)
- Hmces (5-hydroxymethylcytosine binding, ES cell specific)
- Hpx (hemopexin)
- Hspa1a (heat shock protein family A (Hsp70) member 1A)
- Hspa1b (heat shock protein family A (Hsp70) member 1B)
- Hspa8 (heat shock protein family A (Hsp70) member 8)
- Hspd1 (heat shock protein family D (Hsp60) member 1)
- Ifng (interferon gamma)
- Igg-2a (gamma-2a immunoglobulin heavy chain)
- Igh-6 (immunoglobulin heavy chain 6)
- Il12a (interleukin 12A)
- Il12b (interleukin 12B)
- Il12rb1 (interleukin 12 receptor subunit beta 1)
- Il18 (interleukin 18)
- Il18r1 (interleukin 18 receptor 1)
- Il1b (interleukin 1 beta)
- Il1r1 (interleukin 1 receptor type 1)
- Il2 (interleukin 2)
- Il23a (interleukin 23 subunit alpha)
- Il23r (interleukin 23 receptor)
- Il27ra (interleukin 27 receptor subunit alpha)
- Il4 (interleukin 4)
- Il6 (interleukin 6)
- Klhl22 (kelch-like family member 22)
- Kmt5b (lysine methyltransferase 5B)
- Kmt5c (lysine methyltransferase 5C)
- LOC120093164 (retinoic acid early-inducible protein 1-gamma-like)
- LOC134481532 (low affinity immunoglobulin gamma Fc region receptor III)
- Lta (lymphotoxin alpha)
- Mad2l2 (mitotic arrest deficient 2 like 2)
- Map3k7 (mitogen activated protein kinase kinase kinase 7)
- Mir301a (microRNA 301a)
- Mir326 (microRNA 326)
- Mlh1 (mutL homolog 1)
- Mr1 (major histocompatibility complex, class I-related)
- Msh2 (mutS homolog 2)
- Nectin2 (nectin cell adhesion molecule 2)
- Nfkbid (NFKB inhibitor delta)
- Nfkbiz (NFKB inhibitor zeta)
- Nlrp10 (NLR family, pyrin domain containing 10)
- Nlrp3 (NLR family, pyrin domain containing 3)
- Nmu (neuromedin U)
- Nmur1 (neuromedin U receptor 1)
- Nod2 (nucleotide-binding oligomerization domain containing 2)
- Nsd2 (nuclear receptor binding SET domain protein 2)
- Opa1 (OPA1, mitochondrial dynamin like GTPase)
- P2rx7 (purinergic receptor P2X 7)
- Pagr1 (Paxip1-associated glutamate-rich protein 1)
- Paxip1 (PAX interacting protein 1)
- Pla2g4a (phospholipase A2 group 4A)
- Pms2 (PMS1 homolog 2, mismatch repair system component)
- Prkaa1 (protein kinase AMP-activated catalytic subunit alpha 1)
- Prkcq (protein kinase C, theta)
- Prkcz (protein kinase C, zeta)
- Ptprc (protein tyrosine phosphatase, receptor type, C)
- Pvr (PVR cell adhesion molecule)
- Raet1l (retinoic acid early transcript 1L)
- Raet1ll1 (retinoic acid early transcript 1L like 1)
- Rif1 (replication timing regulatory factor 1)
- Ripk2 (receptor-interacting serine-threonine kinase 2)
- Rsad2 (radical S-adenosyl methionine domain containing 2)
- RT1-A (RT1 class I, locus A)
- RT1-A1 (RT1 class Ia, locus A1)
- RT1-A2 (RT1 class Ia, locus A2)
- RT1-CE16 (RT1 class I, locus CE16)
- RT1-CE5 (RT1 class I, locus CE5)
- RT1-Da (RT1 class II, locus Da)
- RT1-Db1 (RT1 class II, locus Db1)
- RT1-DMa (RT1 class II, locus DMa)
- RT1-M1-5 (RT1 class I, M1, gene 5)
- RT1-M2 (RT1 class Ib, locus M2)
- RT1-M6-2 (RT1 class I, locus M6, gene 2)
- Sash3 (SAM and SH3 domain containing 3)
- Sectm1a (secreted and transmembrane 1A)
- Sectm1b (secreted and transmembrane 1B)
- Shld1 (shieldin complex subunit 1)
- Shld2 (shieldin complex subunit 2)
- Shld3 (shieldin complex subunit 3)
- Slamf1 (signaling lymphocytic activation molecule family member 1)
- Slc11a1 (solute carrier family 11 member 1)
- Slc22a13 (solute carrier family 22 member 13)
- Stat6 (signal transducer and activator of transcription 6)
- Stx7 (syntaxin 7)
- Tap2 (transporter 2, ATP binding cassette subfamily B member)
- Tbx21 (T-box transcription factor 21)
- Tfrc (transferrin receptor)
- Tgfb1 (transforming growth factor, beta 1)
- Tnf (tumor necrosis factor)
- Tnfrsf13c (TNF receptor superfamily member 13C)
- Tnfsf13 (TNF superfamily member 13)
- Tnfsf13b (TNF superfamily member 13b)
- Tnfsf4 (TNF superfamily member 4)
- Tp53bp1 (tumor protein p53 binding protein 1)
- Traf2 (Tnf receptor-associated factor 2)
- Traf6 (TNF receptor associated factor 6)
- Trem2 (triggering receptor expressed on myeloid cells 2)
- Xcl1 (X-C motif chemokine ligand 1)
- Ywhag (tyrosine 3-monooxygenase/tryptophan 5-monooxygenase activation protein, gamma)
- Zbtb1 (zinc finger and BTB domain containing 1)
- Zp3 (zona pellucida glycoprotein 3)
